Organism: Homo sapiens
Source: Gene Ontology annotations
Aspect: cellular component
Evidence codes: IDA direct assay; IEA electronic annotation; ISS sequence or structural similarity

Genes annotated directly (9):
- CDKL5 (cyclin dependent kinase like 5): located in, ISS
- DLG4 (discs large MAGUK scaffold protein 4): located in, ISS
- MAP2 (microtubule associated protein 2): located in, ISS (part of hippocampal neuron)
- LRRK2 (leucine rich repeat kinase 2): located in, IDA PMID:21696411
- HIP1R (huntingtin interacting protein 1 related): located in, ISS (part of postsynapse) PMID:12650982
- UHMK1 (U2AF homology motif kinase 1): located in, ISS; IEA
- GRIK3 (glutamate ionotropic receptor kainate type subunit 3): located in, ISS
- SOD1 (superoxide dismutase 1): located in, IDA PMID:17324120
- ZC3H14 (zinc finger CCCH-type containing 14): located in, IDA PMID:28793261

Genes annotated directly: located in, IEA (18):
- ABHD12 (abhydrolase domain containing 12, lysophospholipase)
- ABHD13 (abhydrolase domain containing 13)
- FLOT2 (flotillin 2)
- GRIK2 (glutamate ionotropic receptor kainate type subunit 2)
- HPCA (hippocalcin)
- KIF17 (kinesin family member 17)
- KIF3B (kinesin family member 3B)
- KIF5A (kinesin family member 5A)
- KIF5B (kinesin family member 5B)
- KIF5C (kinesin family member 5C)
- KIFAP3 (kinesin associated protein 3)
- KIFC2 (kinesin family member C2)
- MAP2K1 (mitogen-activated protein kinase kinase 1)
- RAB17 (RAB17, member RAS oncogene family)
- STAU1 (staufen double-stranded RNA binding protein 1)
- STAU2 (staufen double-stranded RNA binding protein 2)
- TRAK2 (trafficking kinesin protein 2)
- WASF1 (WASP family member 1)

Further genes annotated to more specific terms (1):
- BAIAP2 (BAR/IMD domain containing adaptor protein 2)

GO term: dendrite cytoplasm
All of the contents of a dendrite, excluding the surrounding plasma membrane.
Identifier: GO:0032839
Synonyms: dendritic cytoplasm
Parent terms: is a neuron projection cytoplasm; part of dendrite
Child terms with annotated genes: dendritic spine cytoplasm (1)
